Transcription factor: ZNF436 (zinc finger protein 436)
Species: Homo sapiens
Database: ChEA3 tissue library, retina
Content: genes co-expressed with the factor in samples of this tissue

Co-expressed genes (300):
ZNF189, ZSCAN26, ZNF32, ZNF22, ZBTB5, ZNF322, WDR48, TSTD2, RCBTB2, RBM4B, CERS6, GSTA4, KIDINS220, DNALI1, EIF4A2, ING4, ELMOD2, WDR82, ZNF10, SATB1, PRUNE1, GTF2IP4, LZTFL1, KLHL7, MSANTD4,
NUS1P2, STON1, LAMTOR3, MTERF2, DCTN4, FNBP1L, ZNF502, PCDHB7, VTA1, KDM3B, SLC35A1, MINDY3, SETDB1, ZNF84, REEP1, MARCKSL1, KMT5B, RNF146, RP4-665N4.4, TSPYL4, SPIN1, B3GALNT1, PLCH1, RIMS3, TAC1,
AKAP7, DTX4, NYNRIN, USPL1, TMEM178A, UBE2E3, NR2E1, CNR1, ZNF512, MAPK8, CEP15, ZBTB26, CSRNP2, SOX2, TNKS, CGGBP1, PPP1R14C, TRIM24, MAB21L1, PURG, ZMYND11, ZHX2, CLDND1, ZMYM4, ZSCAN21,
LRRN3, ADGRL2, PCDHB15, STOX2, TRAM1L1, RP11-359E7.3, CBLB, MEAF6, VANGL2, MKRN1, ZFP37, DYNC1I2, CLK1, ZNF140, RPL7, LZIC, MEX3A, EFCAB7, C9orf72, DCLK1, PHF2, RSPH14, MACROH2A2, TMTC4, ANKRD49,
SNCAIP, YAE1, LRRTM2, KLHL9, GTF2IP1, SF3B1, ZNF251, SLC35E2B, LYSMD1, ZNF627, TMEM168, YTHDC1, FIG4, CASD1, PAX6, FGFBP3, C2CD5, NWD2, C1QTNF3-AMACR, ZNF211, ATXN7L3B, RP11-488L18.6, RTL5, ZKSCAN7, TUBA1A,
KIAA0408, ZC2HC1A, PKIA, CXCR4, ZNF197, XPR1, PTPRD, EFS, ZNF25, RNF144A, UBTD2, AP4B1, ZSCAN9, CCNT2, SNN, ZNF214, PTPRO, PTF1A, WDR19, PLXNC1, KIF5C, ZNF664, BEND5, RNF38, AGK,
ASTE1, COMMD2, ZBED8, RBM4, VPS41, CYCSP34, TMEM169, STX7, PJA2, ZBTB41, RP11-96L14.8, AIF1L, MMUT, VPS8, PRKAR2B, KCNMB4, PJA1, EPM2AIP1, TMTC2, ZNF697, AASDH, FAM13B, CHD4, NFIL3, SESTD1,
CCL27, HMGN2P15, MED23, PPIEL, GNG2, NREP, OSGEPL1, VASH2, TMEM216, SVBP, C11orf87, RAB2B, TMEM218, MARCHF8, CTD-3018O17.5, CCNA1, ZNF662, RNF5, PIGY, MSANTD3-TMEFF1, CTNND2, GTF2IRD2B, CYP2C8, ACRBP, SORCS1,
TMEM132D, CUX2, SMIM18, PDCL3P4, MTSS1, PHC1, CSTF2T, PPP1R21, CEP68, ZFTA, RALGDS, RBM5, NAALAD2, RALGPS1, ZBTB39, SENP7, CELF2, OGA, FTOP1, SNCA, KDM3A, RPS3A, AGPAT4, MARCHF6, ZFYVE16,
H3-3A, MED4, STMN1, DLL1, TRIB1, SAMTOR, ACADM, MIER3, SEPTIN3, TFDP2, COMMD3, NSD3, RSBN1, ENKUR, RP11-611L7.2, ACTR8, ZBTB10, ADAM1A, GPM6A, MSTN, CYP4F25P, ERV3-1, RP11-79D8.2, CALM2, TTC14,
CRBN, ZNF300, ELP1, ZNF711, ANKRD46, ZNF248, GRIA2, RP11-168A11.4, ZNF117, RBPJ, DCLK2, FXYD6, TCEAL7, TRO, JAKMIP2, PLPPR1, NES, CETN3, MTNR1A, THAP9, TOP2B, PCMTD1, ZFP2, CXXC4, TIA1,
NPY1R, CYP2R1, ADHFE1, AASDHPPT, ZNF12, GTF2I, CCDC112, ZFP62, EPC2, DMTF1, RCHY1, CTD-2195M15.1, ZNF821, C14orf39, ZNF691, CDH20, SSBP2, DENND11, NR2C1, ATL1, DACH1, CIRSR, KIT, REV1, GATM
